# PMC2688935__F3

Organism: Homo sapiens
Source: Harmonizome dataset PFOCR Pathway Figure Associations 2024
Set type: pathway
Association: protein-pathway associations extracted from figures in published literature
Measurement: association by literature curation

Networks used to generate simulated data (Pathway Figure Optical Character Recognition, )

Genes (18):
SOS1, ARAF, AREG, NRG3, SHC2, GRB2, PTK2, EGF, MYC, PLCG1, NRG4, MTOR, CBLC, BAD, GAR1, HRAS, CRK, PRKCA

Study: PMC2688935
Link: https://pfocr.wikipathways.org/figures/PMC2688935__F3.html
